Transcription factor: ZNF32 (zinc finger protein 32)
Species: Homo sapiens
Database: ChEA3 tissue library, other lower GI
Content: genes co-expressed with the factor in samples of this tissue

Co-expressed genes (300):
IQSEC3, ABHD16A, AC004381.8, CSPG4P5, SPAAR, CCDC192, RPS4XP16, KIZ, RFPL1, INHCAP, AC243587.1, HMGN2P5, COCH, AC092573.2, RBBP4P2, RP11-453E17.3, EXO5, TEX12, ACSM5, ZNF512, PTCHD3P1, HSPA14, IGHE, RPSAP41, MS4A15,
DCP1A, RP4-803A2.2, RPS10P5, SPDYE18, RPS21P4, RP11-23J9.7, RP11-454P7.3, MED28P7, CD99P1, AC005779.2, PCBP2P1, PCBP2, RP11-343C2.9, BP-2189O9.2, HMGN2P20, RPL23AP64, PFN1P6, RPL23AP11, ENPP7P4, IDSP1, KRT18P63, RNY4P13, RTL1, OR5BK1P, PGBD4P3,
RP11-303G3.6, UBE2L2, MRPS6P2, LINC00680, ENPP7P7, RP11-756A22.7, RP11-885B4.2, OR5BT1P, DEFB109B, PXT1, AC007228.8, STRIP1, UBXN8, CYP4F23P, PDZK1P1, NUDT7, BP-2171C21.2, DUXAP9, GOLGA8M, RP11-84A14.6, GPN1, RNF2P1, GS1-600G8.4, RP11-382B18.5, RP11-119D9.4,
RP11-586K12.13, ENPP7P2, AC025263.3, RP3-465N24.5, BMS1P7, NME2P1, NBPF5P, RP11-55J15.2, CTD-2547E10.6, CPLX3, PPP1R2P1, DEFB109D, AC096579.13, OR52H2P, MICE, HMGN2P28, RP11-550I24.3, RP11-403I13.9, RBMY2TP, CHRNB2, TRGV1, AC090958.5, ZNF705EP, AKR1C8, RP11-23J9.6,
BMS1P3, RP11-141C7.5, NBPF7P, RP11-440I14.4, SLC25A24P1, TRGV4, ANTXRLP1, TAS2R12P, PGAM2, TRBV27, RP5-1059H15.1, RP11-495P10.10, MOXD2P, CEACAM20, RP11-15B24.3, AC010642.2, RP11-50E11.2, ANTXRL, RP11-403I13.4, GPR79P, AC073464.7, VENTXP6, PFN1P3, BMS1P21, XX-FW81066F1.2,
FAM187B2P, ENPP7P3, RP1-172N19.1, PKD1L3, KRT89P, SNX18P26, RP11-690I21.3, RP11-206L10.8, API5P2, LILRP2, RP4-614O4.11, CH17-478G19.2, TMEM247, TRBV11-1, ATXN3L, RPL23AP1, FAM74A3, AC114737.3, RP11-123K3.4, ST3GAL1P1, CCDC196, HMGN2P47, RP11-128B16.5, RP11-1223D19.2, RP11-12A20.11,
OR8B1P, TRGV3, AP1B1P1, IFNWP19, RP5-875O13.7, SLC6A21P, RP13-210D15.9, GLUD1P6, RP11-403P17.5, HCG22, RP11-64D22.5, XKR7, RP11-402G3.5, PPP1R2, ADRB3, RP11-69H7.2, C5orf67, CTXN2, AC007283.4, CCDC179, RP11-157L3.6, SLC25A24P2, HNRNPA1P62, MYH1, AC130709.1,
PRIM2, FMO2, MYADML2, PAGE5, RBMY2EP, RP11-345F18.1, IMPA1P1, LRRC77P, BTNL10P, AC093724.2, UOX, ATP2A1, OR5BA1P, AP005242.1, RP11-100G15.12, RP11-508N22.9, HSFY2, RP11-481L19.3, NIPA2P1, RP11-369J21.13, OOSP1, RPL23AP18, ALPP, AP002884.2, PTMAP4,
CDRT15, RP11-141C7.2, NBPF1, PARGP1, TRGV5, SNX18P2, OR10Y1P, HMGN2P27, RP11-474N8.9, RPS9P1, RP11-214K3.25, RP11-433C9.3, ZBTB32, RP11-741G21.1, ZNF839P1, SULT1A3, CTD-2134P3.2, HNRNPCP2, RP11-481L19.2, NBPF4, AC092835.2, RP11-495P10.9, VPS11, RP11-505K9.4, TRBV11-3,
RP11-250H24.2, HNRNPA1P7, OR8T1P, CTC-250P20.2, SMURF2P1, FAM27B, IL36RN, FADS2B, RPL23AP51, RPL7P60, RP11-83J16.3, NBPF6, AC010547.9, RP5-937E21.8, FAM25A, RRN3P2, SPTLC1P1, ZNF629, CTC-479C5.6, RPS24P14, ST7, FAM25G, PFN1P4, COX7BP2, RP11-262H14.11,
LY6L, RP11-723O4.3, RP11-77K12.5, PIK3R6, RP11-15B24.5, HMGN2P35, NUP210P3, BTG1P1, ACTN3, UBE2L4, TRGV2, BPHL, XXBAC-BPG181B23.6, OR52V1P, PFN1P9, HNRNPA1P9, RP11-425L10.1, ACKR5, ANKRD18CP, SERPINA15P, FAM238A, BMS1P2, CCL27, AC144568.4, PRAC2,
PARP4P3, UBE2Q2P6, PTMAP3, RP11-536C10.20, FIGNL2, RP13-726E6.2, NUTM2B, MGAM2, CKS1BP3, CTD-2313N18.7, FBP2, CTC-295J13.3, CALR4P, ZP3RP, AC055876.1, OR2A1, RP11-17M15.2, PRSS51, RP11-343C2.7, TRGV8, RP11-58C22.1, MT1CP, LDHAL6B, RP11-478C6.2, HCG27
